glycosylceramide metabolic process
Bos taurus, Gene Ontology annotations

The chemical reactions and pathways involving glycosylceramides, any compound formed by the replacement of the glycosidic hydroxyl group of a cyclic form of a monosaccharide (or derivative) by a ceramide group.

Identifier: GO:0006677
Synonyms: glycosylceramide metabolism
Parent terms: is a ceramide metabolic process; is a glycosphingolipid metabolic process
Child terms with annotated genes: glucosylceramide metabolic process (5); galactosylceramide metabolic process (3); glycosylceramide catabolic process (4)
Aspect: biological process
Evidence codes: IEA electronic annotation

Genes annotated directly (1):
- ST6GALNAC3 (ST6 N-acetylgalactosaminide alpha-2,6-sialyltransferase 3): involved in, IEA

Further genes annotated to more specific terms (8):
- FA2H (fatty acid 2-hydroxylase)
- GALC (galactosylceramidase)
- GBA3 (glucosylceramidase beta 3)
- GBA2 (glucosylceramidase beta 2)
- GBA1 (glucosylceramidase beta 1)
- B3GALT1 (beta-1,3-galactosyltransferase 1)
- GAL3ST1 (galactose-3-O-sulfotransferase 1)
- B4GALT3 (beta-1,4-galactosyltransferase 3)
